# PMC3661531-pone.0064691.s004.xlsx-Sheet1-Table S4 Transcripts Functioning In Immune Response Pathways Regulated By DUX4 In RD Cells DUX4

Organism: Homo sapiens
Source: Enrichr library Rummagene transcription factors
Set type: gene sets mined from supplementary tables of open-access papers
Resource: https://rummagene.com/

Genes (44):
- ATF2 (activating transcription factor 2)
- CAMK2D (calcium/calmodulin dependent protein kinase II delta)
- CCL5 (C-C motif chemokine ligand 5)
- CCND1 (cyclin D1)
- CEBPB (CCAAT enhancer binding protein beta)
- CEBPD (CCAAT enhancer binding protein delta)
- CEBPG (CCAAT enhancer binding protein gamma)
- CREB1 (cAMP responsive element binding protein 1)
- CSNK1A1 (casein kinase 1 alpha 1)
- FGF2 (fibroblast growth factor 2)
- FOS (Fos proto-oncogene, AP-1 transcription factor subunit)
- FZD1 (frizzled class receptor 1)
- FZD2 (frizzled class receptor 2)
- FZD4 (frizzled class receptor 4)
- FZD5 (frizzled class receptor 5)
- FZD7 (frizzled class receptor 7)
- GSK3B (glycogen synthase kinase 3 beta)
- IL15 (interleukin 15)
- IL6 (interleukin 6)
- IL6R (interleukin 6 receptor)
- IL6ST (interleukin 6 cytokine family signal transducer)
- JUN (Jun proto-oncogene, AP-1 transcription factor subunit)
- MAP2K3 (mitogen-activated protein kinase kinase 3)
- MAPKAPK2 (MAPK activated protein kinase 2)
- NFATC1 (nuclear factor of activated T cells 1)
- NFATC2 (nuclear factor of activated T cells 2)
- NFATC4 (nuclear factor of activated T cells 4)
- NFKBIA (NFKB inhibitor alpha)
- NFKBIE (NFKB inhibitor epsilon)
- NRAS (NRAS proto-oncogene, GTPase)
- PGF (placental growth factor)
- PLCG2 (phospholipase C gamma 2)
- PPP3CB (protein phosphatase 3 catalytic subunit beta)
- PPP3CC (protein phosphatase 3 catalytic subunit gamma)
- PPP3R1 (protein phosphatase 3 regulatory subunit B, alpha)
- PRKCA (protein kinase C alpha)
- PRKCQ (protein kinase C theta)
- PRKD1 (protein kinase D1)
- RAF1 (Raf-1 proto-oncogene, serine/threonine kinase)
- RRAS2 (RAS related 2)
- SOCS3 (suppressor of cytokine signaling 3)
- VEGFA (vascular endothelial growth factor A)
- VEGFC (vascular endothelial growth factor C)
- WNT5A (Wnt family member 5A)

Study: PMC3661531
